Disease: amyotrophic lateral sclerosis type 22
Species: Homo sapiens
Database: GenCC gene-disease validity submissions
Identifier: MONDO:0014531

Genes (1):
- TUBA4A (tubulin alpha 4a): moderate (autosomal dominant, Ambry Genetics); moderate (autosomal dominant, ClinGen) PMID:25374358 PMID:25893256; moderate (autosomal dominant, Genomics England PanelApp); limited (unknown, Labcorp Genetics (formerly Invitae)) PMID:25374358 PMID:25893256; 1 more
